Organism: Caenorhabditis elegans
Source: WormEnrichr library GO Biological Process GeneRIF Predicted zscore
Set type: genes predicted for the term from their co-expression with genes already linked to it

Genes (200):
adr-1, afd-1, ain-2, alg-2, ama-1, ani-1, apr-1, arrd-4, asd-1, atf-6, attf-2, baz-2, bet-2, bltp-2, brf-1, C05D9.7, C06B8.7, C35E7.5, C50F2.2, C52B9.8, cam-1, capg-1, cbp-1, cdc-14, cdc-25.2,
cdh-4, cdl-1, ced-11, ceh-58, cfz-2, chd-3, chd-7, chdp-1, cht-1, citk-1, citk-2, cls-3, cnt-2, coh-1, crb-1, csk-1, cyk-1, cyk-4, daf-1, daf-19, dcap-2, ddr-2, din-1, dip-2, dlg-1,
dpy-21, dpy-22, dpy-27, dpy-28, ebax-1, EEED8.15, efn-4, egl-27, emb-5, epc-1, epg-7, eya-1, F12F6.1, F14B4.1, F16B12.6, F20C5.6, F28H6.4, F31A3.5, F33E2.5, F46H5.4, F53B3.5, fbxc-40, fbxc-51, gei-4, gei-8,
gex-2, gid-1, hcp-6, hmg-1.2, hmp-1, hmp-2, hmr-1, hrpa-1, hrpr-1, htz-1, igcm-3, igcm-4, inx-3, isw-1, jmjd-2, K10C3.4, lag-1, lat-1, let-418, let-526, let-711, let-765, lgl-1, lin-13, lin-59,
lron-11, lrp-2, lsy-12, mab-20, magi-1, mbk-2, mcd-1, mcm-7, mel-11, mep-1, mes-4, mig-38, mrck-1, mtm-3, mtm-5, myrf-2, nhr-20, nlr-1, noca-1, nsy-1, nurf-1, ogt-1, panl-3, pbrm-1, phf-10,
pig-1, pis-1, pkn-1, pole-1, pqe-1, pqn-15, pqn-41, pqn-59, pqn-65, pqn-87, prp-8, ptp-3, R09F10.3, rbr-2, rig-4, sam-10, sax-3, sax-7, scc-3, sdc-1, sdc-3, sdn-1, set-16, sftb-1, sin-3,
skr-21, sma-1, smc-3, smc-4, smk-1, snrp-200, snx-27, sop-2, sor-1, spat-3, spc-1, spr-5, spt-5, src-1, ssl-1, sto-1, sup-17, sur-2, swsn-1, swsn-4, swsn-7, syd-2, T09B4.5, T26C12.3, tam-1,
ten-1, tlk-1, tol-1, top-2, tres-1, trpp-9, trr-1, ubr-5, unc-40, unc-71, unc-84, vab-1, vav-1, W05H9.2, W05H9.4, wnk-1, wts-1, xpo-1, Y42H9AR.4, Y79H2A.3, zen-4, zfp-1, ZK1053.4, ztf-18, ztf-6

Gene set: negative regulation of cell growth (GO:0030308)
